# Sabia mammarenavirus Z protein

Organism: Homo sapiens
Source: Enrichr library Virus-Host PPI P-HIPSTer 2020
Set type: human proteins that interact, or are predicted to interact, with a virus or viral protein
Resource: http://phipster.org/

Genes (33):
ARHGEF4, B2M, BAG3, BRCA1, CDK2, CSNK2A1, CUL1, EGFR, FHL3, FN1, GRB2, GSK3B, GSTA5, LIMD1, LPXN, MSN, NMT1, RB1, RBL1, RBL2, RNF2, SMAD2, SMAD3, SMAD7, SRC,
STAT1, STAT3, SUB1, TGFB1I1, TK1, TRIM28, TSG101, VARS1
